autosomal recessive spinocerebellar ataxia 12
Mus musculus, Alliance of Genome Resources disease annotations

An autosomal recessive cerebellar ataxia that is characterized by onset of generalized seizures in infancy, delayed psychomotor development with mental retardation, and cerebellar ataxia and that has material basis in homozygous mutation in the WWOX gene on chromosome 16q23.

Identifier: DOID:0080060
Synonyms: SCAR12; spinocerebellar ataxia with mental retardation and epilepsy
Parent terms: is a autosomal recessive cerebellar ataxia; is a intellectual disability; is a epilepsy
Evidence codes: IEA electronic annotation; TAS traceable author statement

Associated genes (1):
- Wwox (WW domain-containing oxidoreductase): implicated, TAS (Wwox<em1Mald>) PMID:36828035 | implicated via orthology, IEA based on WWOX (Hsa)
